mRNA splicing, via endonucleolytic cleavage and ligation
Rattus norvegicus, Gene Ontology annotations

Splicing of mRNA substrates via recognition of the folded RNA structure that brings the 5' and 3' splice sites into proximity and cleavage of the RNA at both the 3' and 5' splice sites by an endonucleolytic mechanism, followed by ligation of the exons.

Identifier: GO:0070054
Parent terms: is a RNA splicing, via endonucleolytic cleavage and ligation; is a mRNA processing
Aspect: biological process
Evidence codes: IEA electronic annotation; ISO sequence orthology

Genes annotated directly (3):
- Ern1 (endoplasmic reticulum to nucleus signaling 1): involved in, IEA; ISO
- Rtcb (RNA 2',3'-cyclic phosphate and 5'-OH ligase): involved in, ISO
- Zbtb8os (zinc finger and BTB domain containing 8 opposite strand): involved in, ISO
